intraciliary transport particle B (GO:0030992)
Mus musculus, miEAA, GO Annotations indirect mature

microRNAs (27):
- mmu-miR-690
- mmu-miR-804
- mmu-miR-363-5p
- mmu-miR-1199-5p
- mmu-miR-1946a
- mmu-miR-669m-3p
- mmu-miR-709
- mmu-miR-17-5p
- mmu-miR-876-5p
- mmu-miR-1946b
- mmu-miR-706
- mmu-miR-3082-5p
- mmu-miR-139-5p
- mmu-miR-665-3p
- mmu-miR-759
- mmu-miR-546
- mmu-miR-467f
- mmu-miR-3064-5p
- mmu-miR-124-3p
- mmu-miR-298-5p
- mmu-miR-7b-5p
- mmu-miR-10a-5p
- mmu-miR-1195
- mmu-miR-10b-5p
- mmu-miR-3085-3p
- mmu-miR-3089-5p
- mmu-miR-339-5p
